Organism: Rattus norvegicus
Source: Gene Ontology annotations
Aspect: molecular function
Evidence codes: IBA biological aspect of ancestor; IDA direct assay; IEA electronic annotation; ISO sequence orthology

Genes annotated directly (2):
- Asic3 (acid sensing ion channel subunit 3): enables, IDA PMID:10842183; IDA PMID:11120882; IBA; ISO
- Asic2 (acid sensing ion channel subunit 2): enables, IDA PMID:10842183; IBA; IEA; ISO

Shown not to apply (1):
- Asic4 (acid sensing ion channel subunit family member 4): enables, IDA PMID:10852210; IDA PMID:10923674

GO term: pH-gated sodium channel activity
A gated channel activity that enables the transmembrane transfer of a sodium ion by a channel that opens in response to a change in pH.
Identifier: GO:0160125
Parent terms: is a ligand-gated sodium channel activity; is a pH-gated monoatomic ion channel activity
